GO term: negative regulation of transforming growth factor beta2 production
Species: Gallus gallus
Database: Gene Ontology annotations
Description: Any process that stops, prevents, or reduces the frequency, rate, or extent of production of transforming growth factor-beta2.
Identifier: GO:0032912
Synonyms: down regulation of transforming growth factor-beta2 production; down-regulation of transforming growth factor-beta2 production; downregulation of transforming growth factor-beta2 production; negative regulation of TGF-B2 production; negative regulation of TGFB2 production; negative regulation of transforming growth factor-beta2 production
Parent terms: is a regulation of transforming growth factor beta2 production; is a negative regulation of transforming growth factor beta production
Regulates: negatively regulates transforming growth factor beta2 production
Aspect: biological process
Evidence codes: IEA electronic annotation

Genes annotated directly (1):
- GATA6 (GATA binding protein 6): involved in, IEA
